Set: PLA2G4F
Species: Homo sapiens
Database: Harmonizome dataset Pathway Commons Protein-Protein Interactions
Description: phospholipase A2, group IVF.  (NCBI Entrez Gene Database, 255189)
Link: http://www.ncbi.nlm.nih.gov/gene/255189
Set type: interacting protein
Association: protein-protein associations from low-throughput or high-throughput protein-protein interaction data
Measurement: association by data aggregation

Genes (127):
ADRA1B AGA AHSG ALB AMPD3 AP1M1 AP4E1 APOA1 APOA2 APOA4 APOC1 APOC2 APOC3 APOE ATM C4A CABLES1 CACNA1I CAMTA1 CDC45 CDCP1 CEP44 CFB CFD CFH
CHKB CLCA2 CNOT1 CRB1 CROT CST3 DCD DDB1 DERL1 DGKG DICER1 DMD ETF1 EXOC6 F2 F7 FGA FN1 GABBR1 GARIN5B GCN1 GFAP GJC2 GRAP2 GSN
HBA2 HP HPX IGDCC4 IGHG1 IGKC ITGA2 ITGB5 ITIH1 JARID2 KCNMA1 KIAA0232 KLK3 KRT1 KRT10 KRT13 KRT14 KRT16 KRT5 KRT6A KRT6B KRT9 LAT LDB3 MIA2
MYL4 MYLK3 NCOA3 NLRC4 NPHS1 OBSL1 OR2T6 OR3A2 OR8D2 PALB2 PCDH1 PCED1B PDE4B PDZRN4 PEG3 PF4V1 PHC3 PLAG1 PPBP PRSS3 PRSS3P2 QTRT2 RANBP2 RANBP3 RESF1
RLF RYR2 SACS SCAF1 SCN5A SERPING1 SETX SGO2 SH3BP5 SLA2 SLC1A5 SLC25A13 SLC9A8 SORBS3 SPAST SPATA31A7 ST13 THRAP3 TIAM1 TLN2 TRAPPC11 TSC22D1 TTN TTPAL TTR
ZNF232 ZNF292
